ATPase-coupled intramembrane lipid carrier activity
Homo sapiens, Gene Ontology annotations

Catalysis of the movement of lipids from one membrane leaflet to the other, driven by ATP hydrolysis. This includes flippases and floppases.

Identifier: GO:0140326
Parent terms: is a intramembrane lipid carrier activity; is a ATP-dependent activity
Child terms with annotated genes: flippase activity (15); floppase activity (16)
Aspect: molecular function
Evidence codes: EXP inferred from experiment; IBA biological aspect of ancestor; IDA direct assay; IEA electronic annotation; ISS sequence or structural similarity; NAS non-traceable author statement; TAS traceable author statement

Genes annotated directly (17):
- ATP8B2 (ATPase phospholipid transporting 8B2): enables, EXP PMID:25315773; TAS; IEA; IBA
- ABCA4 (ATP binding cassette subfamily A member 4): enables, EXP PMID:24097981; IEA; IBA
- ATP10B (ATPase phospholipid transporting 10B (putative)): enables, EXP PMID:32172343; IEA; IBA
- ABCB4 (ATP binding cassette subfamily B member 4): enables, IEA; ISS
- ATP8B1 (ATPase phospholipid transporting 8B1): enables, TAS PMID:12880872; EXP PMID:17948906; EXP PMID:25315773; TAS; 2 more
- ABCB1 (ATP binding cassette subfamily B member 1): enables, EXP PMID:8898203; IEA
- ATP10D (ATPase phospholipid transporting 10D (putative)): enables, NAS PMID:12532265; EXP PMID:30530492; TAS; IEA; 1 more
- ABCA3 (ATP binding cassette subfamily A member 3): enables, EXP PMID:17574245; EXP PMID:27177387; EXP PMID:28887056; EXP PMID:31473345; 1 more
- ABCA12 (ATP binding cassette subfamily A member 12): enables, EXP PMID:16007253; EXP PMID:20869849; IEA
- ABCA1 (ATP binding cassette subfamily A member 1): enables, EXP PMID:24097981; IDA (has target start location cytoplasmic side of plasma membrane; has target end location external side of plasma membrane; has input cholesterol) PMID:28373057; IEA
- ATP8B3 (ATPase phospholipid transporting 8B3): enables, IEA; ISS; IBA
- ATP8A1 (ATPase phospholipid transporting 8A1): enables, EXP PMID:31416931; TAS; IEA; IBA
- ATP11C (ATPase phospholipid transporting 11C (ATP11C blood group)): enables, EXP PMID:24904167; EXP PMID:25315773; EXP PMID:26567335; EXP PMID:32493773; 3 more
- ATP11B (ATPase phospholipid transporting 11B (putative)): enables, TAS PMID:11015572; EXP PMID:30018401; TAS; IEA; 1 more
- ABCA7 (ATP binding cassette subfamily A member 7): enables, EXP PMID:24097981; IDA (has target start location cytoplasmic side of plasma membrane; has target end location external side of plasma membrane; has input cholesterol) PMID:28373057; IEA
- ATP10A (ATPase phospholipid transporting 10A (putative)): enables, NAS PMID:11353404; EXP PMID:25947375; EXP PMID:29599178; EXP PMID:30530492; 3 more
- ATP11A (ATPase phospholipid transporting 11A): enables, EXP PMID:25315773; EXP PMID:25947375; EXP PMID:26567335; EXP PMID:30018401; 2 more

Genes annotated directly: enables, IEA; IBA (4):
- ATP8A2 (ATPase phospholipid transporting 8A2)
- ATP9A (ATPase phospholipid transporting 9A)
- ATP9B (ATPase phospholipid transporting 9B)
- ATP8B4 (ATPase phospholipid transporting 8B4 (putative))

Further genes annotated to more specific terms (6):
- RFT1 (RFT1 glycolipid translocator homolog)
- CDC50B (cell division cycle 50 P4-ATPase accessory subunit B)
- ABCG1 (ATP binding cassette subfamily G member 1)
- MFSD2A (MFSD2 lysolipid transporter A, lysophospholipid)
- ABCA2 (ATP binding cassette subfamily A member 2)
- CDC50A (cell division cycle 50 P4-ATPase accessory subunit A)
